Cryptogenic multifocal ulcerous stenosing enteritis
Homo sapiens, Orphanet rare diseases and associated genes

A rare intestinal disease characterized by chronic or relapsing subileus or ileus resulting from multiple unexplained fibrous structures and multiple shallow (i. e. limited to the mucosa or submucosa) ulcerations of the small intestine (mainly the ileum), in the absence of signs of a systemic inflammatory reaction. Patients may present with chronic iron-deficiency anemia due to chronic intestinal blood loss, chronic recurrent abdominal pain, fatigue, edema, or growth retardation. Extraintestinal manifestations such as Sicca syndrome, polyarthralgia, or Raynaud's phenomenon may also be observed.

Identifier: ORPHA:468635
Parent terms: is a Rare intestinal disease; is a Genetic intestinal disease; is a Rare disorder potentially indicated for bowel transplant

Associated genes (1):
- PLA2G4A (phospholipase A2 group IVA): disease-causing germline mutation(s) (loss of function), PMID:23268370
